RMDVL
Caenorhabditis elegans, Alliance of Genome Resources curated wild-type expression

Ring motor neuron/interneuron, many synapses

Identifier: WBbt:0005031
Parent terms: is a lateral ganglion left neuron; is a RMD; is a head neuron; is a embryonic cell

Genes expressed here (63):
- unc-17 (Vesicular acetylcholine transporter unc-17): (Nematoda Life Stage, in situ reporter) PMID:26705699
- ceh-100 (Homeobox domain-containing protein): (L4 larva Ce, expression assay) PMID:32814896
- ceh-41 (Homeobox domain-containing protein): (L4 larva Ce, in situ reporter) PMID:32814896
- ace-3 (Carboxylic ester hydrolase): (Nematoda Life Stage, in situ reporter) PMID:26705699
- unc-7 (Innexin;Innexin unc-7): (Nematoda Life Stage, in situ reporter) PMID:19621339
- ceh-88 (Homeobox domain-containing protein): (L4 larva Ce, in situ reporter) PMID:32814896
- mgl-1 (G-protein coupled receptors family 3 profile domain-containing protein;putative metabotropic glutamate receptor mgl-1): (Nematoda Life Stage, in situ reporter) PMID:28807780; (Nematoda Life Stage, in situ reporter) PMID:24353061; 2 more
- ceh-21 (Homeobox protein ceh-21): (L4 larva Ce, in situ reporter) PMID:32814896
- glr-1 (Glutamate receptor 1): (Nematoda Life Stage, expression assay) PMID:7477294; (Nematoda Life Stage, in situ reporter) PMID:33378642; 1 more
- acc-1 (Acetylcholine-gated chloride channel subunit acc-1;Ligand-gated ion channel 50): (Nematoda Life Stage, in situ reporter) PMID:26705699
- glr-2 (Glutamate receptor 2): (Nematoda Life Stage, in situ reporter) PMID:15371514; (Nematoda Life Stage, in situ reporter) PMID:11222641
- rig-5 (Ig-like domain-containing protein): (L1 larva Ce, in situ reporter) PMID:25603799; (3-fold embryo Ce, in situ reporter) PMID:25603799; 1 more
- unc-46 (Lysosome-associated membrane glycoprotein 5): (Nematoda Life Stage, in situ reporter) PMID:27740909
- srr-3 (Gustatory receptor): (Nematoda Life Stage, in situ reporter) PMID:29293491
- zag-1 (Zinc finger E-box-binding homeobox protein zag-1): (L4 larva Ce, in situ reporter) PMID:32814896
- unc-42 (Homeobox protein unc-42): (L4 larva Ce, expression assay) PMID:32814896; (Nematoda Life Stage, expression assay) PMID:34165428; 2 more
- lad-2 (Ig-like domain-containing protein;Neuroglian): (Nematoda Life Stage, in situ reporter) PMID:33378642
- ceh-74 (Homeobox domain-containing protein): (L4 larva Ce, in situ reporter) PMID:32814896
- aat-1 (Large neutral amino acids transporter small subunit 1): (adult Ce, in situ reporter) PMID:32675325
- lgc-52 (Ligand-gated ion channel 50): (Nematoda Life Stage, in situ reporter) PMID:34388373
- ceh-32 (Homeobox protein ceh-32): (L4 larva Ce, expression assay) PMID:32814896
- rig-1 (neuRonal IGCAM): (Nematoda Life Stage, in situ reporter) PMID:19341471
- srv-32 (G-protein coupled receptors family 1 profile domain-containing protein): (Nematoda Life Stage, in situ reporter) PMID:33378642
- nsy-7 (Transcription factor nsy-7): (L4 larva Ce, in situ reporter) PMID:32814896
- ceh-48 (One cut domain family member): (L4 larva Ce, in situ reporter) PMID:32814896
- tax-6 (Serine/threonine-protein phosphatase 2B catalytic subunit): (Nematoda Life Stage, in situ reporter) PMID:11879652
- cam-1 (Tyrosine-protein kinase receptor cam-1): (Nematoda Life Stage, in situ reporter) PMID:10556063
- dop-6 (G-protein coupled receptors family 1 profile domain-containing protein): (Nematoda Life Stage, in situ reporter) PMID:33378642; (Nematoda Life Stage, in situ reporter) PMID:27984591
- msi-1 (RNA-binding protein Musashi homolog 1): (Nematoda Life Stage, in situ reporter) PMID:24630719
- src-1 (Tyrosine protein-kinase src-1): (Nematoda Life Stage, in situ reporter) PMID:12527374
- grk-2 (G protein-coupled receptor kinase 2): (Nematoda Life Stage, in situ reporter) PMID:28968387
- magi-1 (Guanylate kinase;Membrane-associated guanylate kinase, WW and PDZ domain-containing protein 2;PDZ domain-containing protein): (Nematoda Life Stage, immunohistochemistry) PMID:19242552
- acr-5 (Acetylcholine receptor subunit alpha-type acr-5): (Nematoda Life Stage, in situ reporter) PMID:33378642
- vem-1 (Protein vem-1): (Nematoda Life Stage, in situ reporter) PMID:15483120
- ceh-30 (Homeobox protein ceh-30): (L4 larva Ce, in situ reporter) PMID:32814896
- ceh-58 (Homeobox domain-containing protein): (L4 larva Ce, expression assay) PMID:32814896
- ceh-82 (Homeobox domain-containing protein): (L4 larva Ce, in situ reporter) PMID:32814896
- csk-1 (Serine-threonine/tyrosine-protein kinase catalytic domain-containing protein;Tyrosine-protein kinase csk-1): (Nematoda Life Stage, in situ reporter) PMID:12527374
- rig-6 (Contactin rig-6): (Nematoda Life Stage, in situ reporter) PMID:19341471
- ceh-38 (Homeobox protein ceh-38;One cut domain family member): (L4 larva Ce, in situ reporter) PMID:32814896
- ser-2 (G-protein coupled receptors family 1 profile domain-containing protein;Tyramine receptor Ser-2): (Nematoda Life Stage, in situ reporter) PMID:33378642
- nkat-1 (Aminotransferase class I/classII large domain-containing protein): (Nematoda Life Stage, in situ reporter) PMID:25594177
- ceh-6 (Homeobox protein ceh-6): (L4 larva Ce, in situ reporter) PMID:32814896; (Nematoda Life Stage, immunohistochemistry) PMID:11171402
- lin-41 (Protein lin-41): (Nematoda Life Stage, expression assay) PMID:35622497
- unc-36 (Voltage-dependent calcium channel unc-36): (Nematoda Life Stage, in situ reporter) PMID:16838374
- ceh-39 (Homeobox protein ceh-39): (L4 larva Ce, in situ reporter) PMID:32814896
- add-1 (Adducin-related protein 1;Class II aldolase/adducin N-terminal domain-containing protein): (Nematoda Life Stage, in situ reporter) PMID:22307086
- glr-4 (GLutamate Receptor family (AMPA)): (Nematoda Life Stage, in situ reporter) PMID:11222641; (Nematoda Life Stage, in situ reporter) PMID:33378642
- ceh-89 (Homeodomain-only protein): (L4 larva Ce, expression assay) PMID:32814896
- nmr-1 (LITAF domain-containing protein): (Nematoda Life Stage, in situ reporter) PMID:33378642
- zfh-2 (Zinc Finger and Homeobox;Zinc finger homeobox protein 4;Zinc finger protein): (L4 larva Ce, expression assay) PMID:32814896
- sax-3 (Protein sax-3): (Nematoda Life Stage, in situ reporter) PMID:33378642
- ser-1 (G-protein coupled receptors family 1 profile domain-containing protein): (Nematoda Life Stage, in situ reporter) PMID:16890216
- cho-1 (High-affinity choline transporter 1): (Nematoda Life Stage, in situ reporter) PMID:26705699; (Nematoda Life Stage, in situ reporter) PMID:33378642
- wrk-1 (Ig-like domain-containing protein): (Nematoda Life Stage, in situ reporter) PMID:19341471
- mpz-1 (PDZ domain-containing protein): (Nematoda Life Stage, in situ reporter) PMID:16890216
- lgc-51 (Ligand-Gated ion Channel): (Nematoda Life Stage, in situ reporter) PMID:34388373
- ceh-44 (Homeobox protein cut-like ceh-44): (L4 larva Ce, expression assay) PMID:32814896
- pxf-1 (Rap guanine nucleotide exchange factor;Rap guanine nucleotide exchange factor 2): (Nematoda Life Stage, in situ reporter) PMID:15525675
- ace-4 (Carboxylic ester hydrolase): (Nematoda Life Stage, in situ reporter) PMID:26705699
- C15C8.4 (Alpha-2-macroglobulin RAP C-terminal domain-containing protein): (Nematoda Life Stage, in situ reporter) PMID:33378642
- unc-8 (Degenerin unc-8): (Nematoda Life Stage, in situ reporter) PMID:33378642
- egl-4 (cGMP-dependent protein kinase;cGMP-dependent protein kinase egl-4): (Nematoda Life Stage, in situ reporter) PMID:12571101; (Nematoda Life Stage, in situ reporter) PMID:12495624
